Compound: MDL 72222
Species: Homo sapiens
Database: Probes & Drugs

Targets (9):
- ALOX15 (arachidonate 15-lipoxygenase): biochemical pActivity 5.0
- CHRM1 (cholinergic receptor muscarinic 1): biochemical pActivity 5.45
- CYP1A2 (cytochrome P450 family 1 subfamily A member 2): biochemical pActivity 4.5
- CYP2D6 (cytochrome P450 family 2 subfamily D member 6 (gene/pseudogene)): biochemical pActivity 8.1
- HSD17B10 (hydroxysteroid 17-beta dehydrogenase 10): biochemical pActivity 4.5
- HTR3A (5-hydroxytryptamine receptor 3A): cellular pActivity 8.16
- IMPA1 (inositol monophosphatase 1): biochemical pActivity 8.8
- LEF: biochemical pActivity 4.8
- TSHR (thyroid stimulating hormone receptor): biochemical pActivity 4.9
